Organism: Mus musculus
Source: DoRothEA, low-confidence levels D and E
Confidence scale: A (highest, curated) to E (lowest, predicted from motifs or co-expression)

Confidence E, positive mode of regulation (455):
Aacs, Aadacl4, Aadacl4fm1, AAdacl4fm3, Aadacl4fm4, Aadacl4fm5, Aatf, Abca8b, Abcb5, Abcc1, Abcc4, Abhd16a, Abi3bp, Acss3, Actl6a, Adam21, Adam32, Adat2, Agbl2, Agbl3, Agtpbp1, Agtr1a, Agtr1b, Ahcyl1, Ak4,
Aldh1a1, Aldh1a7, Alkbh8, Alyref, Alyref2, Alyreffm1, Ank2, Ank3, Ankrd12, Ankub1, Anp32a, Ap2m1, Ap3m2, Arap2, Arfgef1, Arhgap29, Arhgap32, Arhgap6, Arid5b, Arl14epl, Arnt, Arpp21, Asb15, Asb3, Avl9,
Bach1, Bbx, BC061212, BC080695, Bcl11a, Bnc2, C130073F10Rik, C2, C87414, C87499, C87977, Ca1, Calhm6, Capn6, Caps2, Cav1, Cav2, Cbfa2t2, Cbln2, Cbx5, Ccdc126, Ccdc178, Ccn3, Ccnjl, Cd2,
Cd300a, Cd69, Cdh26, Cdkal1, Cep170, Cep290, Cer1, Cerk, Cers6, Cfap43, Chd7, Chmp7, Clasp2, Clec3a, Clk4, Cnga1, Cntn1, Col14a1, Colgalt2, Commd1, Commd1b, Cop1, Cops7a, Cpa5, Cpd,
Cped1, Cpne1, Cpne3, Crisp4, Crygs, Csn2, Csn3, Ctxn3, Cwc22, Cxcl5, Cyp20a1, Cyp2c55, Dab2, Dbx1, Dclk1, Dcph1, Dedd, Depdc1b, Dhtkd1, Diaph3, Dip2a, Dmbt1, Dnajb7, Dnase1l1, Dnd1,
Dync1i2, Dyrk1a, Dytn, Egf, Eif2ak1, Eif3a, Eif3e, Eif3h, Eif4g3, Epn2, Eps15, Esm1, Esr1, Etl4, Exoc4, Fam227b, Fn1, Fndc1, Fyb2, Galnt2, Galnt2l, Gbf1, Gnat3, Gphn, Gpr151,
Gpr183, Gprc5c, Gramd1c, Grin3a, Grip1, Gsta3, Gtf2ird2, Gtpbp10, Gys2, H1f8, Hdx, Heatr4, Heatr6, Hectd2, Hint3, Hmcn1, Hmgn1, Hp, Hsd17b4, Ibtk, Idi2, Ift74, Igf2bp3, Igsf10, Ikzf2,
Il1rn, Inpp4b, Itsn1, Kat2b, Kcnab1, Kcnj1, Kcnj13, Kcnq3, Kctd1, Kifap3, Kitl, Klhl25, Ldlr, Lipi, Lonrf2, Lrif1, Ltn1, Lum, Ly6g6d, Lyrm7, Macf1, Mael, Mal2, Man2a1, Mgat5b,
Miga1, Mlip, Morn3, Mrpl41, Mrpl42, Mrpl48, Mrps30, Ms4a8a, Msantd3, Mstn, Mtor, Mtrex, Mvb12b, Mylk3, Mylk4, Myo3a, Myo3b, Myof, Nasp, Ndufaf7, Neto1, Nfat5, Nhlh2, Nipal2, Nr1h3,
Nrg4, Nts, Nudcd1, Nup107, Nup85, Nwd1, Odam, Olfm3, Oog1, Oog2, Oog3, Oog4, Or10a2, Or10a5, Or10x1, Or10x4, Or2at4, Or2y1, Or2y10, Or2y11, Or2y12, Or2y13, Or2y14, Or2y15, Or2y16,
Or2y17, Or2y1b, Or2y1c, Or2y1d, Or2y1e, Or2y1f, Or2y1g, Or2y6, Or2y8, Or4d10, Or4d10b, Or4d10c, Or4f7, Or51l1, Or51q1, Or51q1c, Or6k2, Or6n1, Or8k1, Osbpl10, Padi1, Paqr9, Pate4, Paxbp1, Pbld1,
Pbld2, Pcdhb3, Pcdhga7, Pcm1, Pcnx1, Pcnx4, Pdzd2, Pemt, Pfdn5, Phf20l1, Phf24, Phka1, Pigt, Plcb4, Plekha1, Plekhs1, Plin5, Pm20d2, Pnpla7, Pnpla8, Polr2d, Ppfia1, Ppfibp1, Ppp1r12a, Ppp6r3,
Pramel1, Pramel11, Pramel12, Pramel13, Pramel14, Pramel15, Pramel16, Pramel17, Pramel39-ps, Pramel4, Pramel48, Pramel5, Pramel52-ps, Pramel55, Pramel6, Pramel7, Prelid3b, Prrg3, Ptprc, Ptprz1, R3hdm2, Rad21, Rad51, Rapgef6, Rasgrp3,
Rassf5, Rbfox2, Rbp7, Rcan1, Rgs6, Rgs7, Rhobtb1, Rnf103, Rnf114, Rnf138, Rnf138rt1, Rnf185, Rnf34, Rnf44, Ro60, Robo1, Rock1, Ror1, Rpl38, Scn8a, Sdad1, Sdcbp2, Sdr16c5, Sec31a, Sell,
Septin6, Serpinb8, Setd2, Setdb1, Sfmbt2, Sh2d1a, Shc4, Shtn1, Sipa1l1, Slc12a1, Slc22a19, Slc22a26, Slc22a27, Slc22a28, Slc22a29, Slc22a30, Slc25a38, Slc44a5, Smad6, Smarca5, Smpd3, Snx29, Snx7, Socs7, Sox2,
Sox5, Spag9, Spata46, Spg11, Spin2d, Spin2e, Spin2f, Spin2g, Ssty1, Ssty2, St3gal5, Stab2, Stat4, Strc, Sult1c1, Sv2a, Sycp2, Taf1, Taf1a, Tanc1, Tas2r130, Tas2r139, Tat, Tbrg1, Tbx15,
Tenm4, Tff3, Tfpi, Tg, Thrb, Tle4, Tmco5a, Tmed10, Tmem126a, Tmem165, Tmem218, Tmem273, Tmem35b, Tmem44, Tmem45a, Tmem45a2, Tmem59, Tnc, Tnni3k, Tomm7, Tpte, Trdmt1, Trmu, Tro, Trpc4,
Trpm7, Ttc17, Ttc36, Ubac2, Ubap1l, Ube2d2a, Ubl4b, Ubr3, Uckl1, Umps, Uxt, Vezt, Vps13a, Vrk2, Wdr64, Wdr82, Wnt16, Zbtb20, Zcchc8, Zeb1, Zfhx2, Zfp14, Zfp398, Zfp532, Zfp687,
Zfp689, Zfy1, Zfy2, Zglp1, Zng1

Transcription factor: Onecut3 (one cut domain, family member 3)
